# negative regulation of neurotrophin production (GO:0032900)

Organism: Rattus norvegicus
Source: miEAA, GO Annotations indirect mature

microRNAs (3):
- rno-miR-290
- rno-miR-150-5p
- rno-miR-342-3p
